Transcription factor: FLI1 (Fli-1 proto-oncogene, ETS transcription factor)
Species: Homo sapiens
Database: TFLink, small-scale evidence

Targets (51):
- ANPEP (alanyl aminopeptidase, membrane): chromatin immunoprecipitation assay, inferred by curator [GTRD, ReMap, TRED]; PMID 29126285, 27924024, 17202159
- BARD1 (BRCA1 associated RING domain 1): chromatin immunoprecipitation assay, inferred by curator [GTRD, ReMap, TRED]; PMID 29126285, 27924024, 17202159
- CCK (cholecystokinin): chromatin immunoprecipitation assay, inferred by curator [GTRD, ReMap, TRRUST]; PMID 17438102, 29087512, 29126285, 27924024
- CCN2 (cellular communication network factor 2): chromatin immunoprecipitation assay, inferred by curator [GTRD, TRRUST]; PMID 27924024, 29087512, 16829517
- CCND1 (cyclin D1): chromatin immunoprecipitation assay, inferred by curator [GTRD, ReMap, TRED]; PMID 29126285, 27924024, 17202159
- CCND2 (cyclin D2): chromatin immunoprecipitation assay, inferred by curator [GTRD, ReMap, TRED]; PMID 29126285, 27924024, 17202159
- CCND3 (cyclin D3): chromatin immunoprecipitation assay, inferred by curator [GTRD, ReMap, TRED]; PMID 29126285, 27924024, 17202159
- CDKN1A (cyclin dependent kinase inhibitor 1A): chromatin immunoprecipitation assay, inferred by curator [GTRD, TRED]; PMID 27924024, 17202159
- COL1A1 (collagen type I alpha 1 chain): chromatin immunoprecipitation assay, inferred by curator [GTRD, TRED]; PMID 27924024, 17202159
- COL1A2 (collagen type I alpha 2 chain): chromatin immunoprecipitation assay, inferred by curator [GTRD, TRRUST]; PMID 24058639, 29087512, 27924024
- CREBBP (CREB binding lysine acetyltransferase): chromatin immunoprecipitation assay, inferred by curator [GTRD, ReMap, TRED]; PMID 29126285, 27924024, 17202159
- EP300 (EP300 lysine acetyltransferase): chromatin immunoprecipitation assay, inferred by curator [GTRD, ReMap, TRRUST]; PMID 29087512, 24058639, 29126285, 27924024
- ERG (ETS transcription factor ERG): chromatin immunoprecipitation assay, inferred by curator [GTRD, TRED, TRRUST]; PMID 17202159, 27924024, 29087512, 21536859
- EYA3 (EYA transcriptional coactivator and phosphatase 3): chromatin immunoprecipitation assay, inferred by curator [GTRD, ReMap, TRRUST]; PMID 29087512, 22723308, 29126285, 27924024
- FLI1 (Fli-1 proto-oncogene, ETS transcription factor): chromatin immunoprecipitation assay, inferred by curator [GTRD, ReMap, TRRUST]; PMID 19829305, 29087512, 29126285, 27924024
- FOS (Fos proto-oncogene, AP-1 transcription factor subunit): chromatin immunoprecipitation assay, inferred by curator [FANTOM4_via_DoRothEA, GTRD, ReMap, TRED]; PMID 29126285, 12242287, 20211142, 27924024, 8604338, 17202159
- FOXM1 (forkhead box M1): chromatin immunoprecipitation assay, inferred by curator [GTRD, ReMap, TRRUST]; PMID 29087512, 29126285, 27924024, 23365673
- GATA1 (GATA binding protein 1): inferred by curator [TRED, TRRUST]; PMID 17202159, 10523830, 29087512, 12724402
- GP6 (glycoprotein VI platelet): chromatin immunoprecipitation assay, inferred by curator [GTRD, TRED, TRRUST]; PMID 17202159, 29087512, 27924024, 12359731
- GP9 (glycoprotein IX platelet): chromatin immunoprecipitation assay, inferred by curator [GTRD, ReMap, TRED, TRRUST]; PMID 29126285, 10194443, 27924024, 15466856, 17202159, 29087512
- HDAC1 (histone deacetylase 1): chromatin immunoprecipitation assay, inferred by curator [GTRD, ReMap, TRRUST]; PMID 29087512, 24058639, 29126285, 27924024
- HMOX1 (heme oxygenase 1): chromatin immunoprecipitation assay, inferred by curator [GTRD, TRED, TRRUST]; PMID 17202159, 10022513, 29087512, 27924024
- ID2 (inhibitor of DNA binding 2): chromatin immunoprecipitation assay, inferred by curator [FANTOM4_via_DoRothEA, GTRD, ReMap, TRED, TRRUST]; PMID 16007217, 29126285, 12447693, 20211142, 27924024, 17202159 and 1 more
- IGFBP3 (insulin like growth factor binding protein 3): chromatin immunoprecipitation assay, inferred by curator [GTRD, TRED, TRRUST]; PMID 15282325, 17202159, 29087512, 27924024
- IL10 (interleukin 10): chromatin immunoprecipitation assay, inferred by curator [GTRD, ReMap, TRRUST]; PMID 27924024, 29087512, 29126285, 20879862
- ITGA2B (integrin subunit alpha 2b): chromatin immunoprecipitation assay, inferred by curator [GTRD, ReMap, TRED, TRRUST]; PMID 29126285, 15466856, 27924024, 17202159, 29087512
- KCNH2 (potassium voltage-gated channel subfamily H member 2): chromatin immunoprecipitation assay, inferred by curator [GTRD, ReMap, TRRUST]; PMID 27924024, 29087512, 29126285, 21536859
- LYL1 (LYL1 basic helix-loop-helix family member): chromatin immunoprecipitation assay, inferred by curator [GTRD, ReMap, TRED]; PMID 29126285, 27924024, 17202159
- MED21 (mediator complex subunit 21): chromatin immunoprecipitation assay, inferred by curator [GTRD, ReMap, TRED]; PMID 29126285, 27924024, 17202159
- MMP1 (matrix metallopeptidase 1): chromatin immunoprecipitation assay, inferred by curator [GTRD, TRRUST]; PMID 15972796, 29087512, 27924024
- MMP2 (matrix metallopeptidase 2): chromatin immunoprecipitation assay, inferred by curator [GTRD, TRED]; PMID 27924024, 17202159
- MMP3 (matrix metallopeptidase 3): chromatin immunoprecipitation assay, inferred by curator [GTRD, TRED]; PMID 27924024, 17202159
- MMP9 (matrix metallopeptidase 9): chromatin immunoprecipitation assay, inferred by curator [GTRD, ReMap, TRED]; PMID 29126285, 27924024, 17202159
- MPL (MPL proto-oncogene, thrombopoietin receptor): chromatin immunoprecipitation assay, inferred by curator [GTRD, ReMap, TRED, TRRUST]; PMID 29126285, 15466856, 27924024, 17202159, 29087512
- NR5A1 (nuclear receptor subfamily 5 group A member 1): chromatin immunoprecipitation assay, inferred by curator [GTRD, TRED]; PMID 27924024, 17202159
- PDGFC (platelet derived growth factor C): chromatin immunoprecipitation assay, inferred by curator [GTRD, ReMap, TRED]; PMID 29126285, 27924024, 17202159
- PDGFRB (platelet derived growth factor receptor beta): chromatin immunoprecipitation assay, inferred by curator [GTRD, TRED]; PMID 27924024, 17202159
- PF4 (platelet factor 4): inferred by curator [TRRUST]; PMID 29087512, 23848403
- PHLDA1 (pleckstrin homology like domain family A member 1): chromatin immunoprecipitation assay, inferred by curator [GTRD, TRRUST]; PMID 22323082, 29087512, 27924024
- POLR2G (RNA polymerase II subunit G): chromatin immunoprecipitation assay, inferred by curator [GTRD, ReMap, TRED]; PMID 29126285, 27924024, 17202159
- POU4F1 (POU class 4 homeobox 1): chromatin immunoprecipitation assay, inferred by curator [GTRD, ReMap, TRED]; PMID 29126285, 27924024, 17202159
- SF1 (splicing factor 1): chromatin immunoprecipitation assay, inferred by curator [GTRD, ReMap, TRED]; PMID 29126285, 27924024, 17202159
- SH2D1B (SH2 domain containing 1B): chromatin immunoprecipitation assay, inferred by curator [GTRD, TRED]; PMID 27924024, 17202159
- SLA (Src like adaptor): chromatin immunoprecipitation assay, inferred by curator [GTRD, TRED]; PMID 27924024, 17202159
- SRF (serum response factor): chromatin immunoprecipitation assay, inferred by curator [GTRD, ReMap, TRED]; PMID 29126285, 27924024, 17202159
- TAL1 (TAL bHLH transcription factor 1, erythroid differentiation factor): chromatin immunoprecipitation assay, inferred by curator [GTRD, TRED]; PMID 27924024, 17202159
- TERT (telomerase reverse transcriptase): chromatin immunoprecipitation assay, inferred by curator [GTRD, ReMap, TRED, TRRUST]; PMID 29126285, 14678994, 14611815, 27924024, 17202159, 29087512
- TGFBR2 (transforming growth factor beta receptor 2): chromatin immunoprecipitation assay, inferred by curator [GTRD, ReMap, TRED, TRRUST]; PMID 29126285, 10508522, 27924024, 17202159, 29087512
- TNC (tenascin C): chromatin immunoprecipitation assay, inferred by curator [GTRD, TRED]; PMID 27924024, 17202159
- TNNC1 (troponin C1, slow skeletal and cardiac type): chromatin immunoprecipitation assay, inferred by curator [GTRD, ReMap, TRED]; PMID 29126285, 27924024, 17202159
- UPP1 (uridine phosphorylase 1): chromatin immunoprecipitation assay, inferred by curator [GTRD, ReMap, TRED]; PMID 29126285, 27924024, 17202159
